Organism: Homo sapiens
Source: Harmonizome dataset PFOCR Pathway Figure Associations 2024
Set type: pathway
Association: protein-pathway associations extracted from figures in published literature
Measurement: association by literature curation

Genes (9):
IRAK1, TAB3, TAB2, MYD88, IRAK4, TLR4, TRAF6, CD14, TIRAP

Gene set: PMC2783351__F2
"Toll" of Opioid-Induced Glial Activation: Improving the Clinical Efficacy of Opioids by Targeting Glia (Pathway Figure Optical Character Recognition, )
Study: PMC2783351
Link: https://pfocr.wikipathways.org/figures/PMC2783351__F2.html
